Disease: Juvenile CLN10 disease
Species: Homo sapiens
Database: Orphanet rare diseases and associated genes
Identifier: ORPHA:700497
Parent terms: is a CLN10 disease

Associated genes (1):
- CTSD (cathepsin D): disease-causing germline mutation(s), PMID:32412666 PMID:34733232 PMID:34684815
